microRNA set: anatomical structure morphogenesis (GO:0009653)
Species: Homo sapiens
Database: miEAA, GO Annotations indirect mature

microRNAs (1381):
hsa-let-7a-3p, hsa-let-7a-5p, hsa-let-7b-3p, hsa-let-7b-5p, hsa-let-7c-5p, hsa-let-7d-5p, hsa-let-7e-5p, hsa-let-7f-1-3p, hsa-let-7f-2-3p, hsa-let-7f-5p, hsa-let-7g-5p, hsa-let-7i-5p, hsa-miR-1-3p, hsa-miR-100-3p, hsa-miR-100-5p, hsa-miR-101-3p, hsa-miR-101-5p, hsa-miR-103a-2-5p, hsa-miR-103a-3p, hsa-miR-106a-3p, hsa-miR-106a-5p, hsa-miR-106b-5p, hsa-miR-107, hsa-miR-10a-5p, hsa-miR-10b-5p,
hsa-miR-1178-5p, hsa-miR-1180-5p, hsa-miR-1181, hsa-miR-1184, hsa-miR-1185-1-3p, hsa-miR-1185-2-3p, hsa-miR-1193, hsa-miR-1205, hsa-miR-1207-5p, hsa-miR-122-5p, hsa-miR-1224-3p, hsa-miR-1224-5p, hsa-miR-1226-5p, hsa-miR-1227-3p, hsa-miR-1228-3p, hsa-miR-1229-3p, hsa-miR-122b-3p, hsa-miR-122b-5p, hsa-miR-1234-3p, hsa-miR-1236-3p, hsa-miR-1236-5p, hsa-miR-1237-3p, hsa-miR-1238-3p, hsa-miR-1238-5p, hsa-miR-124-3p,
hsa-miR-124-5p, hsa-miR-1244, hsa-miR-1247-3p, hsa-miR-1248, hsa-miR-1249-5p, hsa-miR-1251-5p, hsa-miR-1252-3p, hsa-miR-1252-5p, hsa-miR-1253, hsa-miR-1258, hsa-miR-125a-3p, hsa-miR-125a-5p, hsa-miR-125b-5p, hsa-miR-126-3p, hsa-miR-1260a, hsa-miR-1260b, hsa-miR-1266-3p, hsa-miR-1267, hsa-miR-1268a, hsa-miR-127-5p, hsa-miR-1271-3p, hsa-miR-1271-5p, hsa-miR-1273h-5p, hsa-miR-1275, hsa-miR-1276,
hsa-miR-1277-5p, hsa-miR-1279, hsa-miR-128-1-5p, hsa-miR-128-2-5p, hsa-miR-128-3p, hsa-miR-1281, hsa-miR-1283, hsa-miR-1285-3p, hsa-miR-1285-5p, hsa-miR-1287-3p, hsa-miR-1287-5p, hsa-miR-129-1-3p, hsa-miR-129-2-3p, hsa-miR-129-5p, hsa-miR-1290, hsa-miR-1292-3p, hsa-miR-1292-5p, hsa-miR-1294, hsa-miR-1295b-5p, hsa-miR-1296-3p, hsa-miR-1296-5p, hsa-miR-1301-3p, hsa-miR-1304-3p, hsa-miR-1304-5p, hsa-miR-1305,
hsa-miR-1306-5p, hsa-miR-1307-3p, hsa-miR-130a-3p, hsa-miR-130b-3p, hsa-miR-130b-5p, hsa-miR-132-3p, hsa-miR-1321, hsa-miR-1322, hsa-miR-1323, hsa-miR-1324, hsa-miR-133a-3p, hsa-miR-133a-5p, hsa-miR-133b, hsa-miR-134-5p, hsa-miR-1343-3p, hsa-miR-1343-5p, hsa-miR-135a-3p, hsa-miR-135a-5p, hsa-miR-135b-5p, hsa-miR-136-3p, hsa-miR-136-5p, hsa-miR-137-3p, hsa-miR-138-1-3p, hsa-miR-138-5p, hsa-miR-139-3p,
hsa-miR-139-5p, hsa-miR-140-5p, hsa-miR-141-3p, hsa-miR-141-5p, hsa-miR-142-3p, hsa-miR-142-5p, hsa-miR-143-3p, hsa-miR-143-5p, hsa-miR-144-3p, hsa-miR-144-5p, hsa-miR-145-3p, hsa-miR-145-5p, hsa-miR-1468-3p, hsa-miR-146a-3p, hsa-miR-146a-5p, hsa-miR-146b-5p, hsa-miR-1470, hsa-miR-148a-3p, hsa-miR-148a-5p, hsa-miR-148b-3p, hsa-miR-149-3p, hsa-miR-149-5p, hsa-miR-150-5p, hsa-miR-151a-5p, hsa-miR-153-3p,
hsa-miR-153-5p, hsa-miR-154-5p, hsa-miR-155-5p, hsa-miR-15a-5p, hsa-miR-15b-3p, hsa-miR-15b-5p, hsa-miR-16-1-3p, hsa-miR-16-5p, hsa-miR-17-3p, hsa-miR-17-5p, hsa-miR-181a-5p, hsa-miR-181b-5p, hsa-miR-181c-5p, hsa-miR-181d-5p, hsa-miR-182-5p, hsa-miR-1827, hsa-miR-183-3p, hsa-miR-183-5p, hsa-miR-184, hsa-miR-185-3p, hsa-miR-185-5p, hsa-miR-186-3p, hsa-miR-186-5p, hsa-miR-187-3p, hsa-miR-187-5p,
hsa-miR-188-3p, hsa-miR-188-5p, hsa-miR-18a-3p, hsa-miR-18a-5p, hsa-miR-18b-5p, hsa-miR-1908-3p, hsa-miR-1909-3p, hsa-miR-190a-3p, hsa-miR-191-5p, hsa-miR-1910-3p, hsa-miR-1912-3p, hsa-miR-1915-3p, hsa-miR-1915-5p, hsa-miR-192-3p, hsa-miR-192-5p, hsa-miR-193b-3p, hsa-miR-193b-5p, hsa-miR-194-3p, hsa-miR-194-5p, hsa-miR-195-5p, hsa-miR-196a-3p, hsa-miR-196a-5p, hsa-miR-196b-3p, hsa-miR-196b-5p, hsa-miR-197-3p,
hsa-miR-1976, hsa-miR-198, hsa-miR-199a-3p, hsa-miR-199a-5p, hsa-miR-199b-5p, hsa-miR-19a-3p, hsa-miR-19b-3p, hsa-miR-200a-3p, hsa-miR-200a-5p, hsa-miR-200b-3p, hsa-miR-200b-5p, hsa-miR-200c-3p, hsa-miR-202-3p, hsa-miR-203a-3p, hsa-miR-203a-5p, hsa-miR-203b-3p, hsa-miR-204-5p, hsa-miR-205-3p, hsa-miR-205-5p, hsa-miR-2052, hsa-miR-206, hsa-miR-20a-3p, hsa-miR-20a-5p, hsa-miR-20b-5p, hsa-miR-21-3p,
hsa-miR-21-5p, hsa-miR-210-3p, hsa-miR-211-3p, hsa-miR-211-5p, hsa-miR-2110, hsa-miR-2113, hsa-miR-2114-3p, hsa-miR-2115-3p, hsa-miR-2116-3p, hsa-miR-212-3p, hsa-miR-214-3p, hsa-miR-215-5p, hsa-miR-216a-3p, hsa-miR-216a-5p, hsa-miR-216b-5p, hsa-miR-217-5p, hsa-miR-218-2-3p, hsa-miR-218-5p, hsa-miR-219a-1-3p, hsa-miR-219a-5p, hsa-miR-219b-3p, hsa-miR-221-3p, hsa-miR-222-3p, hsa-miR-223-3p, hsa-miR-223-5p,
hsa-miR-224-3p, hsa-miR-224-5p, hsa-miR-2276-3p, hsa-miR-2276-5p, hsa-miR-2277-3p, hsa-miR-2278, hsa-miR-2355-3p, hsa-miR-2355-5p, hsa-miR-2392, hsa-miR-23a-3p, hsa-miR-23b-3p, hsa-miR-23b-5p, hsa-miR-24-3p, hsa-miR-2467-3p, hsa-miR-25-3p, hsa-miR-25-5p, hsa-miR-2681-5p, hsa-miR-2682-3p, hsa-miR-2682-5p, hsa-miR-26a-5p, hsa-miR-26b-5p, hsa-miR-27a-3p, hsa-miR-27b-3p, hsa-miR-28-5p, hsa-miR-2861,
hsa-miR-2909, hsa-miR-296-5p, hsa-miR-297, hsa-miR-298, hsa-miR-299-3p, hsa-miR-299-5p, hsa-miR-29a-3p, hsa-miR-29b-1-5p, hsa-miR-29b-2-5p, hsa-miR-29b-3p, hsa-miR-29c-3p, hsa-miR-300, hsa-miR-301a-3p, hsa-miR-301b-3p, hsa-miR-302a-5p, hsa-miR-302b-5p, hsa-miR-302c-3p, hsa-miR-302c-5p, hsa-miR-302d-5p, hsa-miR-302f, hsa-miR-3064-3p, hsa-miR-3064-5p, hsa-miR-3065-5p, hsa-miR-3074-5p, hsa-miR-30a-5p,
hsa-miR-30b-3p, hsa-miR-30b-5p, hsa-miR-30c-1-3p, hsa-miR-30c-2-3p, hsa-miR-30c-5p, hsa-miR-30d-5p, hsa-miR-30e-5p, hsa-miR-31-5p, hsa-miR-3116, hsa-miR-3117-3p, hsa-miR-3118, hsa-miR-3120-3p, hsa-miR-3120-5p, hsa-miR-3121-3p, hsa-miR-3122, hsa-miR-3124-3p, hsa-miR-3127-3p, hsa-miR-3127-5p, hsa-miR-3129-3p, hsa-miR-3133, hsa-miR-3134, hsa-miR-3135b, hsa-miR-3136-5p, hsa-miR-3139, hsa-miR-3141,
hsa-miR-3143, hsa-miR-3148, hsa-miR-3150a-3p, hsa-miR-3150b-3p, hsa-miR-3151-3p, hsa-miR-3152-3p, hsa-miR-3152-5p, hsa-miR-3153, hsa-miR-3157-3p, hsa-miR-3157-5p, hsa-miR-3158-5p, hsa-miR-3160-3p, hsa-miR-3161, hsa-miR-3163, hsa-miR-3164, hsa-miR-3167, hsa-miR-3168, hsa-miR-3169, hsa-miR-3170, hsa-miR-3173-3p, hsa-miR-3175, hsa-miR-3177-5p, hsa-miR-3179, hsa-miR-3180, hsa-miR-3180-3p,
hsa-miR-3180-5p, hsa-miR-3183, hsa-miR-3184-5p, hsa-miR-3185, hsa-miR-3187-3p, hsa-miR-3187-5p, hsa-miR-3190-5p, hsa-miR-3192-3p, hsa-miR-3192-5p, hsa-miR-3194-5p, hsa-miR-3196, hsa-miR-3199, hsa-miR-32-3p, hsa-miR-32-5p, hsa-miR-3200-5p, hsa-miR-3202, hsa-miR-320a-3p, hsa-miR-320b, hsa-miR-320c, hsa-miR-320d, hsa-miR-320e, hsa-miR-323a-3p, hsa-miR-324-3p, hsa-miR-324-5p, hsa-miR-326,
hsa-miR-328-3p, hsa-miR-328-5p, hsa-miR-329-3p, hsa-miR-329-5p, hsa-miR-331-3p, hsa-miR-335-3p, hsa-miR-335-5p, hsa-miR-338-3p, hsa-miR-339-5p, hsa-miR-33a-3p, hsa-miR-33b-3p, hsa-miR-340-3p, hsa-miR-340-5p, hsa-miR-342-5p, hsa-miR-345-3p, hsa-miR-345-5p, hsa-miR-346, hsa-miR-34a-3p, hsa-miR-34a-5p, hsa-miR-34b-3p, hsa-miR-34b-5p, hsa-miR-34c-5p, hsa-miR-3529-3p, hsa-miR-3529-5p, hsa-miR-3605-5p,
hsa-miR-3609, hsa-miR-361-3p, hsa-miR-361-5p, hsa-miR-3612, hsa-miR-3613-3p, hsa-miR-3616-3p, hsa-miR-3616-5p, hsa-miR-3617-5p, hsa-miR-3618, hsa-miR-3619-5p, hsa-miR-362-3p, hsa-miR-3620-3p, hsa-miR-3622a-3p, hsa-miR-3622a-5p, hsa-miR-3622b-3p, hsa-miR-3622b-5p, hsa-miR-363-3p, hsa-miR-3650, hsa-miR-3652, hsa-miR-3658, hsa-miR-3659, hsa-miR-365a-3p, hsa-miR-365a-5p, hsa-miR-365b-3p, hsa-miR-365b-5p,
hsa-miR-3661, hsa-miR-3662, hsa-miR-3663-3p, hsa-miR-3663-5p, hsa-miR-3664-3p, hsa-miR-3664-5p, hsa-miR-3665, hsa-miR-3666, hsa-miR-3667-3p, hsa-miR-367-3p, hsa-miR-367-5p, hsa-miR-3675-3p, hsa-miR-3678-3p, hsa-miR-3679-3p, hsa-miR-3680-3p, hsa-miR-3681-3p, hsa-miR-3681-5p, hsa-miR-3686, hsa-miR-3688-5p, hsa-miR-3689a-3p, hsa-miR-3689a-5p, hsa-miR-3689b-3p, hsa-miR-3689b-5p, hsa-miR-3689c, hsa-miR-3689d,
hsa-miR-3689e, hsa-miR-3689f, hsa-miR-369-3p, hsa-miR-3692-3p, hsa-miR-3714, hsa-miR-371a-5p, hsa-miR-371b-5p, hsa-miR-372-5p, hsa-miR-373-5p, hsa-miR-374a-3p, hsa-miR-374a-5p, hsa-miR-374b-3p, hsa-miR-374b-5p, hsa-miR-374c-5p, hsa-miR-375-3p, hsa-miR-376a-3p, hsa-miR-376a-5p, hsa-miR-377-3p, hsa-miR-377-5p, hsa-miR-378a-3p, hsa-miR-378a-5p, hsa-miR-378j, hsa-miR-379-3p, hsa-miR-379-5p, hsa-miR-380-3p,
hsa-miR-381-3p, hsa-miR-381-5p, hsa-miR-383-3p, hsa-miR-384, hsa-miR-3909, hsa-miR-3910, hsa-miR-3912-5p, hsa-miR-3913-5p, hsa-miR-3914, hsa-miR-3915, hsa-miR-3917, hsa-miR-3922-5p, hsa-miR-3923, hsa-miR-3924, hsa-miR-3925-3p, hsa-miR-3926, hsa-miR-3928-3p, hsa-miR-3929, hsa-miR-3934-5p, hsa-miR-3941, hsa-miR-3942-3p, hsa-miR-3942-5p, hsa-miR-3960, hsa-miR-3973, hsa-miR-3976,
hsa-miR-3977, hsa-miR-410-3p, hsa-miR-411-3p, hsa-miR-412-3p, hsa-miR-421, hsa-miR-422a, hsa-miR-423-3p, hsa-miR-423-5p, hsa-miR-424-5p, hsa-miR-425-3p, hsa-miR-425-5p, hsa-miR-4252, hsa-miR-4255, hsa-miR-4257, hsa-miR-4260, hsa-miR-4262, hsa-miR-4265, hsa-miR-4266, hsa-miR-4268, hsa-miR-4269, hsa-miR-4270, hsa-miR-4271, hsa-miR-4273, hsa-miR-4275, hsa-miR-4276,
hsa-miR-4278, hsa-miR-4279, hsa-miR-4280, hsa-miR-4282, hsa-miR-4284, hsa-miR-4287, hsa-miR-429, hsa-miR-4290, hsa-miR-4291, hsa-miR-4292, hsa-miR-4294, hsa-miR-4295, hsa-miR-4296, hsa-miR-4300, hsa-miR-4306, hsa-miR-4307, hsa-miR-4308, hsa-miR-431-3p, hsa-miR-4310, hsa-miR-4311, hsa-miR-4312, hsa-miR-4315, hsa-miR-4316, hsa-miR-432-3p, hsa-miR-4320,
hsa-miR-4322, hsa-miR-4324, hsa-miR-4329, hsa-miR-4421, hsa-miR-4423-5p, hsa-miR-4428, hsa-miR-4429, hsa-miR-4430, hsa-miR-4433a-3p, hsa-miR-4433b-3p, hsa-miR-4433b-5p, hsa-miR-4434, hsa-miR-4435, hsa-miR-4436b-3p, hsa-miR-4437, hsa-miR-4438, hsa-miR-4439, hsa-miR-4441, hsa-miR-4446-5p, hsa-miR-4447, hsa-miR-4448, hsa-miR-4451, hsa-miR-4455, hsa-miR-4458, hsa-miR-4460,
hsa-miR-4462, hsa-miR-4463, hsa-miR-4464, hsa-miR-4466, hsa-miR-4467, hsa-miR-4469, hsa-miR-4470, hsa-miR-4471, hsa-miR-4472, hsa-miR-4473, hsa-miR-4475, hsa-miR-4477a, hsa-miR-4478, hsa-miR-448, hsa-miR-4482-3p, hsa-miR-4485-5p, hsa-miR-4487, hsa-miR-4489, hsa-miR-4490, hsa-miR-4494, hsa-miR-4495, hsa-miR-4496, hsa-miR-449a, hsa-miR-449b-5p, hsa-miR-449c-5p,
hsa-miR-4500, hsa-miR-4501, hsa-miR-4502, hsa-miR-4503, hsa-miR-450a-1-3p, hsa-miR-450a-2-3p, hsa-miR-450b-5p, hsa-miR-4510, hsa-miR-4511, hsa-miR-4512, hsa-miR-4513, hsa-miR-4514, hsa-miR-4516, hsa-miR-4517, hsa-miR-4519, hsa-miR-451a, hsa-miR-451b, hsa-miR-452-5p, hsa-miR-4524a-3p, hsa-miR-4524a-5p, hsa-miR-4524b-3p, hsa-miR-4524b-5p, hsa-miR-4525, hsa-miR-4528, hsa-miR-4531,
hsa-miR-4534, hsa-miR-4537, hsa-miR-454-3p, hsa-miR-4540, hsa-miR-455-3p, hsa-miR-455-5p, hsa-miR-4632-5p, hsa-miR-4634, hsa-miR-4638-5p, hsa-miR-4639-3p, hsa-miR-4641, hsa-miR-4642, hsa-miR-4643, hsa-miR-4644, hsa-miR-4645-5p, hsa-miR-4646-3p, hsa-miR-4649-3p, hsa-miR-4649-5p, hsa-miR-4650-3p, hsa-miR-4650-5p, hsa-miR-4652-3p, hsa-miR-4653-3p, hsa-miR-4656, hsa-miR-4658, hsa-miR-4659a-3p,
hsa-miR-4659a-5p, hsa-miR-4659b-3p, hsa-miR-4659b-5p, hsa-miR-466, hsa-miR-4665-5p, hsa-miR-4666a-3p, hsa-miR-4667-3p, hsa-miR-4668-3p, hsa-miR-4668-5p, hsa-miR-4670-3p, hsa-miR-4672, hsa-miR-4673, hsa-miR-4674, hsa-miR-4676-5p, hsa-miR-4677-5p, hsa-miR-4678, hsa-miR-4684-5p, hsa-miR-4685-3p, hsa-miR-4686, hsa-miR-4687-5p, hsa-miR-4688, hsa-miR-4689, hsa-miR-4690-3p, hsa-miR-4690-5p, hsa-miR-4691-3p,
hsa-miR-4691-5p, hsa-miR-4692, hsa-miR-4694-3p, hsa-miR-4694-5p, hsa-miR-4695-3p, hsa-miR-4695-5p, hsa-miR-4698, hsa-miR-4701-5p, hsa-miR-4703-3p, hsa-miR-4703-5p, hsa-miR-4704-3p, hsa-miR-4706, hsa-miR-4707-5p, hsa-miR-4708-3p, hsa-miR-4709-5p, hsa-miR-4710, hsa-miR-4712-3p, hsa-miR-4713-5p, hsa-miR-4715-3p, hsa-miR-4715-5p, hsa-miR-4716-3p, hsa-miR-4720-3p, hsa-miR-4720-5p, hsa-miR-4721, hsa-miR-4722-3p,
hsa-miR-4722-5p, hsa-miR-4723-3p, hsa-miR-4723-5p, hsa-miR-4724-5p, hsa-miR-4725-3p, hsa-miR-4726-3p, hsa-miR-4727-3p, hsa-miR-4728-3p, hsa-miR-4728-5p, hsa-miR-4735-3p, hsa-miR-4735-5p, hsa-miR-4736, hsa-miR-4739, hsa-miR-4740-3p, hsa-miR-4742-3p, hsa-miR-4742-5p, hsa-miR-4743-3p, hsa-miR-4746-3p, hsa-miR-4747-5p, hsa-miR-4748, hsa-miR-4749-3p, hsa-miR-4749-5p, hsa-miR-4751, hsa-miR-4753-3p, hsa-miR-4755-3p,
hsa-miR-4755-5p, hsa-miR-4756-5p, hsa-miR-4757-5p, hsa-miR-4758-5p, hsa-miR-4760-3p, hsa-miR-4760-5p, hsa-miR-4761-5p, hsa-miR-4762-3p, hsa-miR-4763-3p, hsa-miR-4763-5p, hsa-miR-4766-3p, hsa-miR-4766-5p, hsa-miR-4768-3p, hsa-miR-4768-5p, hsa-miR-4772-3p, hsa-miR-4773, hsa-miR-4774-5p, hsa-miR-4775, hsa-miR-4776-3p, hsa-miR-4778-3p, hsa-miR-4779, hsa-miR-4782-3p, hsa-miR-4782-5p, hsa-miR-4783-5p, hsa-miR-4784,
hsa-miR-4786-5p, hsa-miR-4787-5p, hsa-miR-4789-3p, hsa-miR-4789-5p, hsa-miR-4790-3p, hsa-miR-4790-5p, hsa-miR-4793-3p, hsa-miR-4794, hsa-miR-4795-5p, hsa-miR-4796-3p, hsa-miR-4797-5p, hsa-miR-4799-3p, hsa-miR-4799-5p, hsa-miR-4802-3p, hsa-miR-483-3p, hsa-miR-483-5p, hsa-miR-484, hsa-miR-485-5p, hsa-miR-486-3p, hsa-miR-486-5p, hsa-miR-489-3p, hsa-miR-491-5p, hsa-miR-493-5p, hsa-miR-494-3p, hsa-miR-495-3p,
hsa-miR-495-5p, hsa-miR-496, hsa-miR-497-5p, hsa-miR-498-5p, hsa-miR-499b-5p, hsa-miR-5002-3p, hsa-miR-5004-5p, hsa-miR-5006-3p, hsa-miR-5006-5p, hsa-miR-5007-3p, hsa-miR-5007-5p, hsa-miR-5009-3p, hsa-miR-500a-5p, hsa-miR-500b-3p, hsa-miR-501-5p, hsa-miR-5010-3p, hsa-miR-5010-5p, hsa-miR-5011-5p, hsa-miR-503-3p, hsa-miR-503-5p, hsa-miR-504-3p, hsa-miR-504-5p, hsa-miR-5047, hsa-miR-505-3p, hsa-miR-505-5p,
hsa-miR-506-3p, hsa-miR-507, hsa-miR-508-5p, hsa-miR-5088-3p, hsa-miR-5089-3p, hsa-miR-510-5p, hsa-miR-511-3p, hsa-miR-511-5p, hsa-miR-512-3p, hsa-miR-513a-5p, hsa-miR-513c-5p, hsa-miR-514b-5p, hsa-miR-515-3p, hsa-miR-515-5p, hsa-miR-5189-3p, hsa-miR-5189-5p, hsa-miR-518a-5p, hsa-miR-518c-5p, hsa-miR-5190, hsa-miR-5191, hsa-miR-5192, hsa-miR-5193, hsa-miR-5195-5p, hsa-miR-5196-3p, hsa-miR-5196-5p,
hsa-miR-5197-3p, hsa-miR-519a-3p, hsa-miR-519b-3p, hsa-miR-519c-3p, hsa-miR-519d-3p, hsa-miR-519e-3p, hsa-miR-519e-5p, hsa-miR-520a-5p, hsa-miR-520c-3p, hsa-miR-520f-3p, hsa-miR-520f-5p, hsa-miR-520g-3p, hsa-miR-520h, hsa-miR-521, hsa-miR-522-3p, hsa-miR-525-5p, hsa-miR-526b-3p, hsa-miR-526b-5p, hsa-miR-527, hsa-miR-532-3p, hsa-miR-532-5p, hsa-miR-539-5p, hsa-miR-541-3p, hsa-miR-542-3p, hsa-miR-544a,
hsa-miR-544b, hsa-miR-545-3p, hsa-miR-545-5p, hsa-miR-548a-3p, hsa-miR-548a-5p, hsa-miR-548aa, hsa-miR-548ab, hsa-miR-548ac, hsa-miR-548ad-5p, hsa-miR-548ae-3p, hsa-miR-548ae-5p, hsa-miR-548ah-3p, hsa-miR-548ah-5p, hsa-miR-548aj-3p, hsa-miR-548aj-5p, hsa-miR-548ak, hsa-miR-548am-3p, hsa-miR-548am-5p, hsa-miR-548ap-3p, hsa-miR-548ap-5p, hsa-miR-548aq-3p, hsa-miR-548aq-5p, hsa-miR-548ar-3p, hsa-miR-548ar-5p, hsa-miR-548as-3p,
hsa-miR-548as-5p, hsa-miR-548at-5p, hsa-miR-548au-3p, hsa-miR-548au-5p, hsa-miR-548av-3p, hsa-miR-548av-5p, hsa-miR-548aw, hsa-miR-548ay-5p, hsa-miR-548az-3p, hsa-miR-548az-5p, hsa-miR-548b-5p, hsa-miR-548bb-3p, hsa-miR-548bb-5p, hsa-miR-548c-3p, hsa-miR-548c-5p, hsa-miR-548d-3p, hsa-miR-548d-5p, hsa-miR-548e-3p, hsa-miR-548e-5p, hsa-miR-548f-3p, hsa-miR-548f-5p, hsa-miR-548g-3p, hsa-miR-548g-5p, hsa-miR-548h-3p, hsa-miR-548h-5p,
hsa-miR-548i, hsa-miR-548j-3p, hsa-miR-548j-5p, hsa-miR-548k, hsa-miR-548l, hsa-miR-548m, hsa-miR-548n, hsa-miR-548o-3p, hsa-miR-548o-5p, hsa-miR-548p, hsa-miR-548s, hsa-miR-548t-3p, hsa-miR-548t-5p, hsa-miR-548u, hsa-miR-548v, hsa-miR-548w, hsa-miR-548x-3p, hsa-miR-548x-5p, hsa-miR-548y, hsa-miR-548z, hsa-miR-550a-3-5p, hsa-miR-550a-5p, hsa-miR-550b-2-5p, hsa-miR-551a, hsa-miR-551b-3p,
hsa-miR-551b-5p, hsa-miR-552-3p, hsa-miR-552-5p, hsa-miR-555, hsa-miR-556-3p, hsa-miR-557, hsa-miR-5571-3p, hsa-miR-5571-5p, hsa-miR-5572, hsa-miR-558, hsa-miR-5580-3p, hsa-miR-5582-3p, hsa-miR-5582-5p, hsa-miR-5583-3p, hsa-miR-5583-5p, hsa-miR-5584-5p, hsa-miR-5585-3p, hsa-miR-5586-3p, hsa-miR-5587-5p, hsa-miR-5588-5p, hsa-miR-559, hsa-miR-5590-3p, hsa-miR-5590-5p, hsa-miR-5591-5p, hsa-miR-561-3p,
hsa-miR-561-5p, hsa-miR-562, hsa-miR-564, hsa-miR-567, hsa-miR-5680, hsa-miR-5681a, hsa-miR-5684, hsa-miR-5685, hsa-miR-5688, hsa-miR-5690, hsa-miR-5692a, hsa-miR-5692b, hsa-miR-5692c, hsa-miR-5693, hsa-miR-5695, hsa-miR-5698, hsa-miR-5699-3p, hsa-miR-570-3p, hsa-miR-5700, hsa-miR-5701, hsa-miR-5702, hsa-miR-5703, hsa-miR-5706, hsa-miR-571, hsa-miR-573,
hsa-miR-574-3p, hsa-miR-574-5p, hsa-miR-575, hsa-miR-576-3p, hsa-miR-576-5p, hsa-miR-580-3p, hsa-miR-582-3p, hsa-miR-582-5p, hsa-miR-583, hsa-miR-584-5p, hsa-miR-586, hsa-miR-587, hsa-miR-588, hsa-miR-589-3p, hsa-miR-590-3p, hsa-miR-590-5p, hsa-miR-595, hsa-miR-596, hsa-miR-600, hsa-miR-602, hsa-miR-603, hsa-miR-605-3p, hsa-miR-605-5p, hsa-miR-606, hsa-miR-6069,
hsa-miR-607, hsa-miR-6072, hsa-miR-6078, hsa-miR-6079, hsa-miR-6082, hsa-miR-6085, hsa-miR-6086, hsa-miR-609, hsa-miR-6090, hsa-miR-612, hsa-miR-6124, hsa-miR-6127, hsa-miR-6129, hsa-miR-6130, hsa-miR-6131, hsa-miR-6132, hsa-miR-6133, hsa-miR-6134, hsa-miR-615-3p, hsa-miR-616-3p, hsa-miR-616-5p, hsa-miR-6165, hsa-miR-618, hsa-miR-623, hsa-miR-624-3p,
hsa-miR-624-5p, hsa-miR-625-5p, hsa-miR-627-3p, hsa-miR-627-5p, hsa-miR-628-3p, hsa-miR-628-5p, hsa-miR-629-3p, hsa-miR-631, hsa-miR-636, hsa-miR-637, hsa-miR-638, hsa-miR-639, hsa-miR-640, hsa-miR-641, hsa-miR-642a-5p, hsa-miR-644a, hsa-miR-646, hsa-miR-648, hsa-miR-649, hsa-miR-6499-3p, hsa-miR-650, hsa-miR-6501-3p, hsa-miR-6501-5p, hsa-miR-6504-3p, hsa-miR-6504-5p,
hsa-miR-6507-3p, hsa-miR-6507-5p, hsa-miR-651-3p, hsa-miR-6510-5p, hsa-miR-6511a-5p, hsa-miR-6512-3p, hsa-miR-6513-3p, hsa-miR-6513-5p, hsa-miR-6514-5p, hsa-miR-6515-3p, hsa-miR-6516-3p, hsa-miR-6516-5p, hsa-miR-652-3p, hsa-miR-653-5p, hsa-miR-654-5p, hsa-miR-655-3p, hsa-miR-655-5p, hsa-miR-656-3p, hsa-miR-656-5p, hsa-miR-657, hsa-miR-658, hsa-miR-660-3p, hsa-miR-661, hsa-miR-663b, hsa-miR-664a-3p,
hsa-miR-664a-5p, hsa-miR-665, hsa-miR-670-3p, hsa-miR-670-5p, hsa-miR-671-5p, hsa-miR-6715a-3p, hsa-miR-6715b-3p, hsa-miR-6715b-5p, hsa-miR-6716-5p, hsa-miR-6720-3p, hsa-miR-6720-5p, hsa-miR-6721-5p, hsa-miR-6722-3p, hsa-miR-6724-5p, hsa-miR-6726-5p, hsa-miR-6727-3p, hsa-miR-6727-5p, hsa-miR-6728-3p, hsa-miR-6729-3p, hsa-miR-6729-5p, hsa-miR-6730-3p, hsa-miR-6731-3p, hsa-miR-6732-5p, hsa-miR-6733-5p, hsa-miR-6734-3p,
hsa-miR-6734-5p, hsa-miR-6735-3p, hsa-miR-6735-5p, hsa-miR-6736-3p, hsa-miR-6739-3p, hsa-miR-6739-5p, hsa-miR-6740-3p, hsa-miR-6740-5p, hsa-miR-6741-3p, hsa-miR-6742-3p, hsa-miR-6742-5p, hsa-miR-6743-5p, hsa-miR-6744-3p, hsa-miR-6746-5p, hsa-miR-6747-3p, hsa-miR-6748-3p, hsa-miR-6749-3p, hsa-miR-675-3p, hsa-miR-675-5p, hsa-miR-6750-5p, hsa-miR-6753-5p, hsa-miR-6754-3p, hsa-miR-6754-5p, hsa-miR-6756-3p, hsa-miR-6756-5p,
hsa-miR-6758-3p, hsa-miR-6758-5p, hsa-miR-676-5p, hsa-miR-6760-5p, hsa-miR-6761-5p, hsa-miR-6762-5p, hsa-miR-6763-5p, hsa-miR-6764-5p, hsa-miR-6765-3p, hsa-miR-6766-3p, hsa-miR-6766-5p, hsa-miR-6767-3p, hsa-miR-6768-5p, hsa-miR-6769b-3p, hsa-miR-6770-3p, hsa-miR-6771-3p, hsa-miR-6771-5p, hsa-miR-6772-3p, hsa-miR-6772-5p, hsa-miR-6773-5p, hsa-miR-6777-3p, hsa-miR-6778-3p, hsa-miR-6779-3p, hsa-miR-6779-5p, hsa-miR-6780a-3p,
hsa-miR-6780a-5p, hsa-miR-6780b-5p, hsa-miR-6781-3p, hsa-miR-6781-5p, hsa-miR-6782-5p, hsa-miR-6783-3p, hsa-miR-6783-5p, hsa-miR-6785-5p, hsa-miR-6786-3p, hsa-miR-6787-3p, hsa-miR-6788-5p, hsa-miR-6789-3p, hsa-miR-6789-5p, hsa-miR-6790-3p, hsa-miR-6790-5p, hsa-miR-6791-5p, hsa-miR-6792-3p, hsa-miR-6792-5p, hsa-miR-6793-3p, hsa-miR-6794-3p, hsa-miR-6794-5p, hsa-miR-6795-3p, hsa-miR-6795-5p, hsa-miR-6797-5p, hsa-miR-6798-5p,
hsa-miR-6799-5p, hsa-miR-6804-5p, hsa-miR-6805-5p, hsa-miR-6807-5p, hsa-miR-6808-3p, hsa-miR-6808-5p, hsa-miR-6809-3p, hsa-miR-6809-5p, hsa-miR-6810-5p, hsa-miR-6812-3p, hsa-miR-6813-5p, hsa-miR-6816-5p, hsa-miR-6817-3p, hsa-miR-6819-3p, hsa-miR-6820-3p, hsa-miR-6820-5p, hsa-miR-6821-3p, hsa-miR-6822-5p, hsa-miR-6823-3p, hsa-miR-6824-5p, hsa-miR-6825-5p, hsa-miR-6826-3p, hsa-miR-6827-3p, hsa-miR-6827-5p, hsa-miR-6828-5p,
hsa-miR-6830-3p, hsa-miR-6830-5p, hsa-miR-6832-3p, hsa-miR-6832-5p, hsa-miR-6833-3p, hsa-miR-6834-5p, hsa-miR-6835-3p, hsa-miR-6836-3p, hsa-miR-6836-5p, hsa-miR-6838-3p, hsa-miR-6838-5p, hsa-miR-6839-5p, hsa-miR-6840-3p, hsa-miR-6840-5p, hsa-miR-6843-3p, hsa-miR-6844, hsa-miR-6845-3p, hsa-miR-6845-5p, hsa-miR-6847-5p, hsa-miR-6848-3p, hsa-miR-6849-3p, hsa-miR-6849-5p, hsa-miR-6850-3p, hsa-miR-6851-5p, hsa-miR-6852-3p,
hsa-miR-6852-5p, hsa-miR-6853-5p, hsa-miR-6855-3p, hsa-miR-6855-5p, hsa-miR-6856-5p, hsa-miR-6857-3p, hsa-miR-6857-5p, hsa-miR-6858-3p, hsa-miR-6858-5p, hsa-miR-6860, hsa-miR-6861-5p, hsa-miR-6865-5p, hsa-miR-6867-3p, hsa-miR-6867-5p, hsa-miR-6868-3p, hsa-miR-6869-5p, hsa-miR-6870-5p, hsa-miR-6873-3p, hsa-miR-6875-3p, hsa-miR-6877-3p, hsa-miR-6879-5p, hsa-miR-6880-5p, hsa-miR-6881-3p, hsa-miR-6882-5p, hsa-miR-6883-5p,
hsa-miR-6884-3p, hsa-miR-6884-5p, hsa-miR-6885-3p, hsa-miR-6885-5p, hsa-miR-6886-3p, hsa-miR-6887-3p, hsa-miR-6887-5p, hsa-miR-6888-3p, hsa-miR-6889-3p, hsa-miR-6890-3p, hsa-miR-6891-3p, hsa-miR-6891-5p, hsa-miR-6892-3p, hsa-miR-6893-5p, hsa-miR-6894-3p, hsa-miR-6894-5p, hsa-miR-6895-5p, hsa-miR-7-5p, hsa-miR-708-5p, hsa-miR-7106-5p, hsa-miR-7107-5p, hsa-miR-7108-3p, hsa-miR-7108-5p, hsa-miR-7109-3p, hsa-miR-7109-5p,
hsa-miR-7110-3p, hsa-miR-7111-3p, hsa-miR-7111-5p, hsa-miR-7112-5p, hsa-miR-7113-3p, hsa-miR-7113-5p, hsa-miR-7114-3p, hsa-miR-7150, hsa-miR-7151-3p, hsa-miR-7152-5p, hsa-miR-7154-3p, hsa-miR-7154-5p, hsa-miR-7156-3p, hsa-miR-7156-5p, hsa-miR-7157-5p, hsa-miR-7158-3p, hsa-miR-7158-5p, hsa-miR-7159-3p, hsa-miR-7159-5p, hsa-miR-7160-5p, hsa-miR-7161-5p, hsa-miR-7162-3p, hsa-miR-744-3p, hsa-miR-744-5p, hsa-miR-758-3p,
hsa-miR-758-5p, hsa-miR-759, hsa-miR-761, hsa-miR-764, hsa-miR-765, hsa-miR-766-3p, hsa-miR-766-5p, hsa-miR-769-3p, hsa-miR-769-5p, hsa-miR-7703, hsa-miR-7843-5p, hsa-miR-7844-5p, hsa-miR-7845-5p, hsa-miR-7846-3p, hsa-miR-7847-3p, hsa-miR-7849-3p, hsa-miR-7850-5p, hsa-miR-7854-3p, hsa-miR-7856-5p, hsa-miR-7975, hsa-miR-7977, hsa-miR-8052, hsa-miR-8054, hsa-miR-8055, hsa-miR-8057,
hsa-miR-8059, hsa-miR-8060, hsa-miR-8061, hsa-miR-8062, hsa-miR-8063, hsa-miR-8065, hsa-miR-8066, hsa-miR-8068, hsa-miR-8072, hsa-miR-8076, hsa-miR-8077, hsa-miR-8080, hsa-miR-8082, hsa-miR-8084, hsa-miR-8089, hsa-miR-8485, hsa-miR-874-3p, hsa-miR-874-5p, hsa-miR-876-5p, hsa-miR-877-3p, hsa-miR-877-5p, hsa-miR-885-5p, hsa-miR-887-5p, hsa-miR-888-3p, hsa-miR-888-5p,
hsa-miR-889-3p, hsa-miR-890, hsa-miR-891a-3p, hsa-miR-891b, hsa-miR-892b, hsa-miR-9-3p, hsa-miR-9-5p, hsa-miR-920, hsa-miR-922, hsa-miR-924, hsa-miR-92a-2-5p, hsa-miR-92a-3p, hsa-miR-92b-3p, hsa-miR-93-5p, hsa-miR-933, hsa-miR-934, hsa-miR-935, hsa-miR-937-3p, hsa-miR-937-5p, hsa-miR-939-3p, hsa-miR-939-5p, hsa-miR-940, hsa-miR-942-5p, hsa-miR-943, hsa-miR-944,
hsa-miR-95-5p, hsa-miR-9500, hsa-miR-96-5p, hsa-miR-98-3p, hsa-miR-98-5p, hsa-miR-99a-5p
